Organism: Escherichia coli K-12
Source: Gene Ontology annotations
Aspect: molecular function
Evidence codes: IBA biological aspect of ancestor

Genes annotated directly (1):
- ybhH (putative isomerase YbhH): enables, IBA

Further genes annotated to more specific terms (3):
- fabA (beta-hydroxyacyl-acyl carrier protein dehydratase/isomerase)
- fadB (multifunctional enoyl-CoA hydratase, 3-hydroxyacyl-CoA epimerase, Delta(3)-cis- Delta(2)-trans-enoyl-CoA isomerase, L-3-hydroxyacyl-CoA dehydrogenase)
- idi (isopentenyl-diphosphate Delta-isomerase)

GO term: intramolecular oxidoreductase activity, transposing C=C bonds
Catalysis of an oxidation-reduction (redox) reaction in which the hydrogen donor and acceptor are the same molecule, one or more carbon-carbon double bonds in the molecule are rearranged, and no oxidized product appears.
Identifier: GO:0016863
Synonyms: intramolecular isomerase activity, transposing C=C bonds
Parent terms: is a intramolecular oxidoreductase activity
Child terms with annotated genes: delta(3)-delta(2)-enoyl-CoA isomerase activity (1); isopentenyl-diphosphate delta-isomerase activity (1); trans-2-decenoyl-acyl-carrier-protein isomerase activity (1)
